GO term: 3-demethoxyubiquinol 3-hydroxylase activity
Species: Gallus gallus
Database: Gene Ontology annotations
Description: Catalysis of the reaction: a 6-methoxy-3-methyl-2-all-trans-polyprenyl-1,4-benzoquinol + donor-H2 + O2 = acceptor + a 3-demethylubiquinol + H2O.
Identifier: GO:0008682
Parent terms: is a monooxygenase activity; is a oxidoreductase activity, acting on paired donors, with incorporation or reduction of molecular oxygen
Aspect: molecular function
Evidence codes: IEA electronic annotation

Genes annotated directly (1):
- COQ7 (coenzyme Q7, hydroxylase): enables, IEA
